protein phosphatase activator activity
Mus musculus, Gene Ontology annotations

Binds to and increases the activity of a protein phosphatase.

Identifier: GO:0072542
Parent terms: is a phosphatase activator activity; is a protein phosphatase regulator activity
Child terms with annotated genes: protein tyrosine phosphatase activator activity (5)
Aspect: molecular function
Evidence codes: IBA biological aspect of ancestor; IDA direct assay; IEA electronic annotation; IMP mutant phenotype; IPI physical interaction; ISO sequence orthology; ISS sequence or structural similarity

Genes annotated directly (7):
- Ppp2r5d (protein phosphatase 2, regulatory subunit B', delta): enables, IDA PMID:18496528
- B3gat3 (beta-1,3-glucuronyltransferase 3): enables, ISS; IEA; ISO
- Ambra1 (autophagy/beclin 1 regulator 1): enables, ISS; IEA; ISO
- Phactr4 (phosphatase and actin regulator 4): enables, IDA PMID:17609112; IMP PMID:22215812
- Ppp1r15a (protein phosphatase 1, regulatory subunit 15A): enables, ISO
- Vrk3 (vaccinia related kinase 3): enables, IPI with Dusp3 (has input Dusp3) PMID:18035061
- Ppp2r5a (protein phosphatase 2, regulatory subunit B', alpha): contributes to, IEA; ISO | enables, IBA

Genes annotated directly: enables, IEA; ISO (5):
- Calm2 (calmodulin 2)
- Hsp90ab1 (heat shock protein 90 alpha (cytosolic), class B member 1)
- Calm3 (calmodulin 3)
- Calm1 (calmodulin 1)
- Gna12 (guanine nucleotide binding protein, alpha 12)

Genes annotated directly: enables, IBA (8):
- Ppp2r5b (protein phosphatase 2, regulatory subunit B', beta)
- Ppp2r5c (protein phosphatase 2, regulatory subunit B', gamma)
- Ppp2r5e (protein phosphatase 2, regulatory subunit B', epsilon)
- Ppp4r3a (protein phosphatase 4 regulatory subunit 3A)
- Ppp4r3b (protein phosphatase 4 regulatory subunit 3B)
- Ppp4r3c1 (protein phosphatase 4 regulatory subunit 3C1)
- Ppp4r3c2 (protein phosphatase 4 regulatory subunit 3C2)
- Tiprl (TIP41, TOR signalling pathway regulator-like (S. cerevisiae))

Further genes annotated to more specific terms (5):
- Cd33 (CD33 molecule)
- Igfbp3 (insulin-like growth factor binding protein 3)
- Ptpa (protein phosphatase 2 protein activator)
- Siglech (sialic acid binding Ig-like lectin H)
- Slc39a10 (solute carrier family 39 (zinc transporter), member 10)
